# spermatogenic failure 84

Organism: Danio rerio
Source: Alliance of Genome Resources disease annotations
Evidence codes: IEA electronic annotation

A spermatogenic failure characterized by multiple morphologic abnormalities of the sperm flagella, resulting in severely reduced motility, that has material basis in homozygous or compound heterozygous mutation in the CFAP61 gene on chromosome 20p11.23.

Associated genes (1):
- cfap61 (cilia and flagella associated protein 61): implicated via orthology, IEA based on CFAP61 (Hsa)

Identifier: DOID:0070583
Synonyms: SPGF84
Parent terms: is a autosomal recessive disease; is a spermatogenic failure
